PD226983
Homo sapiens, Probes & Drugs

Targets (5):
- CAWG_05553: cellular pActivity 5.92
- LMNA (lamin A/C): biochemical pActivity 4.7
- MAPT (microtubule associated protein tau): biochemical pActivity 5.0
- POLB (DNA polymerase beta): biochemical pActivity 4.05
- RORC (RAR related orphan receptor C): biochemical pActivity 5.3
